Gene list: PMC7614775-EMS178742-supplement-Proteomics Table 2.pdf-93-PIP5K1A PIP5K1A
Species: Homo sapiens
Database: Enrichr library Rummagene kinases
Study: PMC7614775
Set type: gene sets mined from supplementary tables of open-access papers
Resource: https://rummagene.com/

Genes (53):
ACOT7 ACTN1 ADK CACTIN CBX1 CYTH1 DCUN1D1 DPAGT1 DUS2 DYNC1H1 EEF2 FBXO38 GABPA GATB GOLGB1 HAUS6 HPF1 IDNK IKBKG IP6K1 KBTBD11 LIMS1 LRRC59 MTMR2 NEK7
NNT NT5C3A PARP9 PDXDC1 PDXDC2P PRKCB PRKCH PTPA RABIF RAP1A RNF213 RNF34 RPL3 RPLP1 RPS12 RREB1 SART3 SHKBP1 SMARCA2 SMARCAD1 STK17B SYNE1 TLN1 TXNIP UNK
XPO5 XRCC5 ZNF687
